# Naive T(Th0) cell, Lung

Organism: Homo sapiens
Source: CellMarker 2.0
Tissue: Lung
Condition: normal

Marker genes (4):
- CD28 (CD28 molecule): experiment (PMID 33867312)
- CD27 (CD27 molecule): experiment (PMID 33867312)
- CCR7 (C-C motif chemokine receptor 7): experiment (PMID 33867312)
- CD45RA: experiment (PMID 33867312)

Cell Ontology: CL:0000898
Papers: Evidence of the pathogenic HERV-W envelope expression in T lymphocytes in association with the respiratory outcome of COVID-19 patients. EBioMedicine 2021 (PMID 33867312)
